Gene set: regulation of TOR signaling (GO:0032006)
Species: Drosophila melanogaster
Database: FlyEnrichr library GO Biological Process 2018
Set type: genes annotated to a Gene Ontology biological process

Genes (34):
AMPKalpha Atg1 Atg9 ATPsynD CG4629 chrb Cul1 gig hppy Ilp3 Iml1 Lamtor2 Lamtor3 Lamtor4 Lamtor5 mio Mos Nprl2 Nprl3 Nup44A PIP4K PRAS40 RagA-B RagC-D scyl
Sik2 Sik3 slmb sqa Tcs5 Trpml Tsc1 Wdr24 Wdr59
